GO term: recycling endosome lumen
Species: Bos taurus
Database: Gene Ontology annotations
Description: The volume enclosed by the membranes of a recycling endosome.
Identifier: GO:0034777
Parent terms: is a endosome lumen; part of recycling endosome
Aspect: cellular component
Evidence codes: ISS sequence or structural similarity

Genes annotated directly (1):
- PDLIM4 (PDZ and LIM domain 4): located in, ISS
